Disease: developmental and epileptic encephalopathy 48
Species: Xenopus laevis
Database: Alliance of Genome Resources disease annotations
Description: A developmental and epileptic encephalopathy characterized by seizure onset before 1 year of age, global developmental delay, intellectual disability, absent speech, and minimal or absent motor development that has material basis in homozygous or compound heterozygous mutation in the AP3B2 gene on chromosome 15q25.
Identifier: DOID:0080448
Synonyms: AP3B2-RELATED CONDITION; DEE48; early infantile epileptic encephalopathy 48; EIEE48
Parent terms: is a early infantile epileptic encephalopathy; is a autosomal recessive disease; is a developmental and epileptic encephalopathy
Evidence codes: IEA electronic annotation

Associated genes (2):
- ap3b2.S (adaptor related protein complex 3 subunit beta 2 S homeolog): implicated via orthology, IEA based on AP3B2 (Hsa)
- ap3b2.L (adaptor related protein complex 3 subunit beta 2 L homeolog): implicated via orthology, IEA based on AP3B2 (Hsa)
